Organism: Homo sapiens
Source: ChEA3 tissue library, ovary
Content: genes co-expressed with the factor in samples of this tissue

Co-expressed genes (300):
RP11-322E11.1, ANKRD19P, SRMP2, ICAM2, RP11-588L15.1, ZNF454, XXBAC-B562F10.11, RP11-298A10.1, TAS2R46, MTND6P32, RP11-109M19.4, AJ239321.3, RAC1P5, RP11-108M12.2, HIGD1AP9, RP11-810F22.1, CDC42BPG, MTND3P12, RP11-525E9.1, RP11-1H15.1, ALG1L12P, RP11-707O23.5, RP11-260A9.1, RP11-478C6.2, TRBV24-1,
UBE2L2, OR7E13P, AC133965.1, HLA-F, LYPLA2P3, MYBPC2, CTC-512J12.7, TRAV24, AC093166.3, ATP5F1AP4, AC003002.4, RP11-39E3.5, DYNC1I2P1, RP11-288H12.3, PIN4P1, AC019185.2, HMGXB4, OR7A19P, RP11-397P13.6, GCNT7, RHEBP1, ADAM20P1, C3orf49, ARGFXP2, AP000889.1,
FUZ, TRBV16, NAGK, OR52E4, CTD-2555K7.3, RP11-301M17.1, RP11-157K17.5, KIF28P, ZNF670, CIRSR, TRBV5-7, PVRIG2P, USP9YP3, RP3-511B24.5, CHRM4, CYP4F62P, RP11-758M4.3, RP11-259P15.4, MPPED2, ZNF541, H3P26, RP11-12A20.6, USP41P, ZFP41, MYF6,
TRIM26BP, PPM1AP1, RP11-752P2.1, FAM218A, ENTREP2, ARMH4, SPDYE21, WASH4P, TRBV15, DLEU7, KRT8P50, RP11-341D18.6, IGKV1OR9-2, FFAR1, AC008155.1, UGT8, SLC52A1, RP11-468H14.1, CIMAP2, APELA, GAPDHP21, CTD-2301A4.3, TMEM81, CPEB4, AC006262.11,
UBE2CP1, RTEL1, CCDC186, AP000357.4, PRSS27, AC011530.4, PCDHGA8, URAHP, CIMAP1A, SLC67A1-AS, PXMP4, USP21, DND1, ZBP1, AZU1, AL360294.1, RP11-712B9.6, ADAM33, RAB17, RPS10P2, CDHR3, COL16A1, FMO5, RP11-133N21.7, KLHL32,
ZNF589, RP1-102G20.2, RP5-890O15.3, RP11-144O23.8, MECP2, RP11-466F5.6, STAG3L3, DUS2, CSTF1, RP3-425P12.4, ZNF833P, KDM6B, PPP1R12B, GBP6, IFT43, CDV3P1, KCTD7, LYAR, RP11-1236K1.8, RCC2P4, RP13-585F24.1, BCL2L14, POLR2A, OR7E128P, PROX2,
CHD9, ITGA2B, ZNF365, RP13-580B18.2, DASS-23B5.1, RPL18AP7, SAXO5, PLD2, SFXN2, CSPG4P13, ATP7B, CSNK1E, NUDT22, TDRD12, UBE2V1P1, REP15, PHF2, TANGO2, AL354822.1, PLA2G4E, ELL3, DRC10, KRT8P46, IGFL3, KRTAP5-2,
RPL31P20, RPS18P9, RP11-4K3__A.3, MAPKBP1, FAM197Y7, ZNF799, ADAMTS5, PIBF1, NSUN2, RP11-23E10.4, TXLNA, ADAMTS2, KRT17P1, EIF4BP7, SHROOM4, EGFEM1P, RP11-172F4.2, NSUN5P1, TP63, POPDC1, RP11-351I21.6, RP11-72B4.2, CDRT15P1, SPDYE3, CTAGE15,
FOXH1, AKR1E2, CACNB2, SCN4A, PCDH1, KRTAP9-6, GASK1A, ADAMTS14, C2orf92, MR1, FAM90A20, PLAGL1, NHSL2, CDC42P1, RP11-1148O4.1, KIAA0825, CTD-2146O16.1, TRBV7-4, PNMA3, XPOTP1, CYREN, UGT2A1, COL5A3, RP11-369G6.2, ZNF34,
PIGL, RP11-177C12.1, LA16C-60H5.7, TSPAN33, ATP8A2P2, RP11-136C24.3, RPS26P15, AC005752.10, ATXN7L1, MKS1, ARHGEF34P, RP3-472M2.2, DCAF5, RP11-346E8.1, GYPA, AC111155.1, CTD-2522E6.4, RP11-228M15.1, PHB1P15, LENG1, TMEM91, ZXDC, EVC, SLC35E2A, MYOZ1,
RP11-974F13.5, ACP5, RP11-129B9.2, YRDCP2, SYTL1, AP006285.1, AP006285.2, TCEAL6, PRR27, CHSY1, P4HA3, AL365273.1, RP11-490H24.5, TMEM80, IGLL3P, CDIN1, SLC71A3P, TSC1, CTC-479C5.12, PPP1R8, AC004945.1, MIIP, RPAP1, RP11-271K11.5, RP11-788M5.3,
IGHV1OR15-9, ALS2CL, AC096582.9, ZBTB22, FAM8A6P, MTND1P8, AL356585.1, AL356585.2, ZDHHC1, MRPS18A, SPATA31D1, CARD8, CA15P2, EPOR, LAX1, IGHV3-25, TBC1D25, PDP2, RP11-486O13.3, AZU1P1, TRAF6P1, NBPF15, C1DP4, MTND5P27, RP9P

Transcription factor: IRF4 (interferon regulatory factor 4)
